# Parkinsonism early onset with mental retardation

Organism: Homo sapiens
Source: Enrichr library Rare Diseases GeneRIF ARCHS4 Predictions
Set type: genes associated with a disease
Resource: https://www.ncbi.nlm.nih.gov/gene/about-generif

Genes (200):
ADCY1 SNCB DNAJB2 SLC1A2 CAMK2B CDK5R2 CHN1 TSPAN7 CAMK1D STX1B LMTK1 MAST1 PPP2R2C RAB6B KLC1 TUBB4A CHD5 NDFIP1 SEPTIN4 PLEKHB1 ABCA2 CEND1 SLC22A17 IQSEC1 DYNC1I1
NFASC GABBR1 GDI1 MAPK8IP1 ATP9A PREPL PDZD4 SEPTIN5 ZNF365 DOCK3 CBX7 CADM3 DLGAP1 AGAP2 SYNGR1 PDE1B ADAM22 CLIP3 MAP1A CELF3 NAPB PI4KA CNTN1 SERPINI1 PPP3R1
SEPTIN3 DNAJC6 SYN2 SLC6A1 UNC13A SYT11 SYT1 ADAM11 HPCAL4 PRRT2 PNMA8B SCD5 LGI3 GAS7 SLC8A2 SERINC1 RP5-1187M17.10 RAB3C ATP1A3 SIK3 GPRASP1 GNAO1 TOLLIP CAMKK1 VAMP2
DNM3 SLC6A7 MTURN PHF24 PEX5L NMNAT2 CALM1 PNMA2 SLC6A17 SCN2B TPPP TMOD2 SCN3B AK5 B3GAT1 GOLGA7B ASPNAT RASGRF1 FRRS1L VSNL1 PAK3 RBFOX3 CPLX1 FAM163B MAPK8IP3
PCSK1N MADD DLG4 SNAP91 RPH3A KCNC2 CPE CAMKK2 NCDN KIF3C SYN1 STXBP1 SRCIN1 KIAA0513 KCNT1 SLC12A5 NSG2 KIF5A KIF21B SLC17A7 OLFM1 RAB3A SNAP25 RAB11FIP4 APLP1
ENO2 PRKCB RIMS3 APBB1 EVL PACSIN1 RUNDC3A CPLX2 HECTD4 ACSL6 ARNT2 RTN1 GRIN1 NPTXR KCNC1 NRXN2 IQSEC3 NDRG4 NAP1L2 GABRD NLRP1 WBP2 NCAM1 PSD2 DNM1
NDRG2 RAPGEF4 BRSK1 THRA SV2B MAPRE3 STMN3 TMEM151B CA11 ATP2B2 TMEM151A SYT7 BSN SV2A MCF2L LYNX1 IDS GABRA1 KCNA2 DIRAS2 APBA1 NYAP1 SULT4A1 MAPK8IP2 SYP
EPB41L1 JPH3 KCNJ9 ATP6V0A1 FBXL16 SCN2A ATP6V1B2 PSD SPOCK2 CAMTA2 SCAMP5 ATP2B3 KIF1A LONRF2 PHYHIP SNPH SPTBN4 CAMK2A TMEM59L FAIM2 PRKCE PTPRN2 FAM131B KCNQ2 CLSTN3
